Gene set: OLIG2 29049317 ChIP-Seq Mouse SpinalCord
Species: Mus musculus
Database: Enrichr library ChEA 2022
Study: PMID:29049317
Set type: target genes near binding peaks of a transcription factor in ChIP experiments
Resource: https://maayanlab.cloud/chea3/

Genes (1472):
Aacs, Aasdh, Aatk, Abcb6, Abce1, Abhd11, Abhd14a, Abhd17a, Abl1, Abtb1, Acin1, Acly, Aco1, Acot11, Actl6a, Actr1a, Actr2, Actr3, Adam17, Adamts14, Adamts17, Adamts6, Adamtsl2, Adat1, Add3,
Adi1, Adk, Ado, Adora1, Aen, Afg1l, Aftph, Agbl3, Agtrap, Ahi1, Ak1, Ak2, Akap8, Akirin2, Akt2, Aktip, Alcam, Aldh4a1, Aldoc, Alg12, Alg3, Alkbh3, Alms1, Alpl, Amd1,
Amdhd2, Amotl2, Anapc13, Angptl6, Ankhd1, Ankrd2, Ankrd39, Ankrd40, Ankrd50, Ano4, Ap2b1, Ap2s1, Ap3d1, Apba1, Apbb2, Apc, Apip, Apod, Aqp6, Arb2a, Arf3, Arfgap2, Arhgap23, Arhgap26, Arhgap35,
Arhgap39, Arhgef1, Arhgef12, Arhgef37, Arhgef9, Arid4a, Arid5a, Arih1, Arl4d, Arl6ip5, Armc1, Arpc1a, Arrb2, Arrdc2, Arrdc4, Asb1, Atad2, Atf6b, Atf7, Atf7ip, Atg16l1, Atg3, Atg4d, Atg5, Atp11a,
Atp11c, Atp6ap1, Atp6v1b2, Atp6v1d, Atpaf2, Atraid, Atxn2l, Avl9, Azi2, Azin1, B3galt5, B3gnt9, Bahcc1, Bambi, Bax, Bbip1, Bbs2, Bcar1, Bche, Bcl7b, Bcl9l, Bclaf1, Bdh1, Bet1l, Bfar,
Bfsp2, Birc2, Birc5, Bloc1s1, Bloc1s3, Bmf, Bnip3l, Bod1, Borcs6, Bpgm, Bpnt1, Brat1, Brf1, Bricd5, Brme1, Brms1l, Bsdc1, Btbd10, C1d, C1galt1, C2cd3, Caap1, Cables2, Cactin, Cacul1,
Cad, Cadm2, Calm3, Calr, Calr3, Calu, Camta1, Cand1, Capn7, Caprin2, Carhsp1, Carnmt1, Cars2, Cat, Catsper2, Cbx5, Ccdc134, Ccdc167, Ccna2, Ccnc, Ccnt1, Ccp110, Cct4, Cd151, Cd2bp2,
Cd320, Cdc42, Cdc42se1, Cdc42se2, Cdc45, Cdc5l, Cdca2, Cdk10, Cdk2ap2, Cdk5rap2, Cdk5rap3, Cdk7, Cdr2l, Cdt1, Cdv3, Cenpf, Cenpt, Cep152, Cep20, Cep41, Cep72, Cep85, Cetn3, Cfap184, Cfap298,
Cfap61, Cggbp1, Chadl, Chchd7, Chd9, Chdh, Chek1, Cherp, Chkb, Chn2, Chordc1, Chrac1, Churc1, Ciao1, Ciart, Cilk1, Cipc, Cirbp, Cited2, Cks2, Clasp2, Clasrp, Clba1, Clcn5, Clcn7,
Cldn11, Clec16a, Clic4, Clip1, Clip3, Clptm1l, Cmas, Cmtr2, Cnot10, Cnot6, Cnpy3, Cntn2, Coa6, Cog1, Cog2, Comtd1, Cops7a, Cops8, Copz1, Coq8a, Cox18, Cox5a, Cox5b, Cox8a, Cpap,
Cpeb4, Crat, Creb1, Crebrf, Creg1, Cry2, Cryab, Cryzl1, Cs, Csf1, Csnk2a1, Csrp1, Cstf3, Ctbp1, Ctnna3, Ctnnbl1, Ctr9, Cuedc1, Cwc25, Cxxc1, Cyp27a1, Cyp2u1, Cyth1, Czib, Dab2ip,
Dapk3, Dars2, Daxx, Dazap1, Dbndd2, Dbnl, Dbr1, Dcaf12, Dcaf13, Dcaf15, Dcaf5, Dcbld2, Dclre1c, Dctn2, Dctn3, Dctn4, Dctn5, Dctn6, Dctpp1, Ddit4, Ddr1, Ddx10, Ddx18, Ddx23, Ddx39b,
Ddx41, Ddx50, Ddx54, Ddx59, Def8, Dennd4a, Denr, Deptor, Derl1, Derl2, Dgat2, Dgcr8, Dgki, Dgkq, Dglucy, Dguok, Dhodh, Dhrs7, Dhx33, Dhx35, Diaph3, Disp2, Dmxl1, Dnaaf5, Dnajb1,
Dnajb12, Dnajc1, Dnajc13, Dnajc14, Dnajc19, Dnajc24, Dnajc30, Dnm3, Dohh, Dok7, Dolk, Dpm2, Dpp3, Dpp9, Dpysl2, Drc2, Drg2, Dstn, Dstyk, Dtd2, Dtwd2, Dusp26, Dusp28, Dusp6, Dusp7,
Dync1i2, Dynlt3, Dzip3, E2f3, E2f4, E2f8, Eapp, Ece2, Eef1akmt1, Eef1d, Eef1e1, Eef1g, Eef2kmt, Efnb3, Eif1, Eif2ak3, Eif2b2, Eif2b4, Eif2d, Eif3a, Eif3l, Eif4a1, Eif4ebp2, Eif4g2, Eif4g3,
Eif5a, Eif5b, Eipr1, Elavl2, Ell, Elp2, Elp6, Emc1, Emc3, Emid1, Eml1, Emp3, Emsy, Enpp4, Entpd6, Ep400, Epc2, Epg5, Ephb3, Eri3, Esco1, Esco2, Esyt1, Etf1, Etv5,
Evi2b, Exd1, Exd2, Exoc1, Exoc3, Exosc5, Exosc9, Fabp5, Faf1, Fahd1, Faim, Fam110a, Fam117b, Fam120b, Fam167b, Fam76b, Fam98b, Far1, Farp2, Fau, Fbxo44, Fbxo46, Fbxo5, Fbxo6, Fbxw7,
Fdps, Fem1a, Fgd4, Fig4, Fign, Fis1, Fkbp3, Fnbp4, Foxj3, Foxo3, Foxp2, Foxred1, Fpgs, Fra10ac1, Frmd5, Fth1, Fubp3, Fuz, Fzd2, Fzd7, Gabrg1, Gadd45g, Ganab, Gar1, Gatb,
Gatc, Gcsh, Gdap2, Gde1, Gdpd1, Get1, Gfod1, Gfpt1, Gfra1, Gfus, Gga3, Ghitm, Gins3, Git2, Gjc2, Gk5, Gls, Glt6d1, Glyr1, Gmfb, Gmppb, Gmpr2, Gnai2, Gnb2, Gng7,
Gnpda2, Golga2, Golga7, Golph3l, Gopc, Gorasp2, Gpbp1, Gpd1, Gpr108, Gpt2, Gpx4, Grap2, Grik2, Grk4, Grk5, Gsk3a, Gstm4, Gstz1, Gtf2a1, Gtf2i, Gtf3c5, Gtf3c6, Gtpbp1, Gtpbp10, Gucd1,
Gusb, H2az2, H4c8, H4c9, Hacl2, Haghl, Hapln2, Harbi1, Haus5, Haus8, Hbp1, Ppox, Hdac11, Hdgfl2, Heatr3, Heatr6, Helb, Herpud1, Hes6, Hexa, Hexim1, Hif3a, Higd1a, Hk1, Hmbox1,
Hmgcr, Hmgcs1, Hmgcs2, Hmgn2, Hmgxb3, Hmox1, Hnrnpa0, Hnrnpa1, Hnrnpf, Hnrnpul2, Hps5, Hsd17b10, Hsd17b7, Hsp90ab1, Hspa4, Hspa5, Hspa8, Hspbp1, Hspe1, Hsph1, Htra2, Hyls1, Hyou1, Iba57, Id1,
Idi1, Idnk, Iffo1, Ift122, Ift140, Ift22, Ift46, Il12rb1, Ilf2, Ilf3, Immt, Imp4, Ing1, Ing2, Ing4, Inip, Inka2, Ino80b, Ino80c, Inpp5a, Insig1, Insig2, Ints13, Ints4, Ip6k1,
Ipmk, Ipo4, Ipp, Irf3, Isy1, Itpa, Izumo4, Jmjd4, Jmjd8, Jund, Kansl2, Kat7, Katnal1, Kbtbd3, Kcnip3, Kcnj2, Kctd21, Kctd3, Kctd5, Kctd7, Kctd9, Kdg4, Kdm5a, Kdm8, Khdc4,
Kif16b, Kif1a, Kif20a, Kifap3, Kifbp, Kifc1, Klf10, Klf11, Klf7, Klhl24, Klhl25, Klk6, Mafa, Kmt2b, Kpna3, Kpna6, Kptn, L3mbtl2, Lamp1, Lamtor1, Lamtor2, Lancl1, Larp6, Lbr, Lca5,
Lca5l, Lcmt1, Lcn9, Lcorl, Letm2, Lgmn, Lgr6, Lgsn, Lig3, Lig4, Limk1, Lipe, Lix1l, Lman2, Lmf1, Lmo4, Lnpep, Lnx1, Lonp1, Lonrf1, Lpar1, Lpin1, Lrch4, Lrig1, Lrp12,
Lrrc27, Lrrc40, Lrrc61, Lrrc8b, Lrtm2, Lsm14b, Lsm4, Ltn1, LTO1, Luc7l2, Lypla2, Lyrm1, Lzts2, Maco1, Mad1l1, Mad2l1, Mad2l1bp, Mad2l2, Maff, Maged1, Maged2, Malsu1, Man1c1, Map2k7, Map3k2,
Map6, Map7d1, Mapk1, Mapk14, Mapk6, Mapk7, Mapk8ip1, Mapk8ip3, Mapk9, Mapre1, Mapre2, Marchf2, Mark3, Mars2, Mast2, Mat2b, Mau2, Mavs, Mbd1, Pcm1, Mbd2, Mbd5, Mboat2, Mcc, Mccc1, Mccc2,
Mcm4, Mcm5, Mcts2, Mdh1, Mdh2, Meak7, Mecp2, Mecr, Med11, Med17, Med21, Med27, Med4, Mef2a, Meis1, Mettl3, Mettl4, Mex3c, Mex3d, Mfsd11, Mgat3, Mgat4b, Mib2, Micos10, Micu2,
Mief2, Mif, Miga2, Mindy1, Mis18a, Mkks, Mks1, Mlf1, Mlycd, Atr, Mmab, Mnat1, Mnd1, Mob3a, Mob3b, Mob4, Mocs1, Mon1b, Mon2, Morf4l2, Morn4, Mospd3, Mpp2, Mpv17l2, Mrgpre, Mrpl1,
Mrpl11, Mrpl20, Mrpl28, Mrpl34, Mrpl39, Mrpl40, Mrpl45, Mrpl52, Mrpl55, Mrpl9, Mrps31, Mrps9, Msh2, Msto1, Mtch2, Mtf1, Mtfp1, Mtg2, Mtm1, Mtmr14, Mtmr6, Mtrr, Mul1, Mxd4, Myh9,
Myl6b, Myo1e, Myorg, Mypop, Naa40, Nabp1, Naca, Nacad, Nacc2, Nagk, Naglu, Nagpa, Nap1l5, Napb, Napepld, Narf, Ncapd2, Ncdn, Nceh1, Nckap5l, Ncln, Ncoa2, Ndc80, Ndrg1, Ndufa7,
Ndufb8, Ndufs1, Ndufs8, Ndufv1, Nectin3, Neil1, Nemp1, Nfe2l1, Nfkbia, Nfrkb, Nipal3, Nkiras1, Nktr, Nlk, Nmnat1, Nmt2, Nob1, Nol11, Nol6, Nol7, Nop56, Npat, Nphp3, Cnp, Nppc, Sf1,
Nrn1l, Nsa2, Nsf, Nsfl1c, Nsun6, Nucks1, Nudt19, Nup54, Nwd1, Nxpe3, Ocel1, Odc1, Odf2l, Odr4, Ogg1, Olfml1, Oma1, Onecut2, Opn3, Orai1, Orc6, Ormdl1, Os9, Osbp, Osbpl2,
Osbpl8, Oser1, Ost4, Otud6b, Otud7b, P4hb, Pabpc1, Pacrg, Pacs2, Pafah2, Paics, Pak5, Pank1, Paqr4, Parp11, Pask, Patl1, Pbx3, Pbx4, Pcbp3, Pcca, Pccb, Pcdh10, Pcdh17, Pcnx3,
Pcyox1l, Pcyt1a, Pdcd2, Pdcl, Pdcl3, Pdk2, Pdlim5, Pdpk1, Pdxk, Peli1, Pemt, Per2, Pex10, Pex12, Pex16, Pfkfb4, Pgam5, Pgm2, Pgrmc2, Phf23, Phldb1, Pias1, Pigm, Pik3c2a, Pik3r1,
Pik3r3, Pim3, Pip5k1a, Pipox, Pisd, Pitpnm1, Pla2g3, Plcxd2, Plekhb1, Plekhf1, Plgrkt, Plk3, Pls3, Plxnb3, Pnisr, Pnn, Pnpla8, Pola1, Pold2, Pole4, Polr1a, Polr1c, Polr2m, Polr3h, Porcn,
Ppdpf, Ppfia3, Ppip5k2, Ppp1r11, Ppp1r37, Ppp1r9b, Ppp2r1a, Ppp2r5b, Ppp2r5c, Ppp2r5d, Ppp2r5e, Ppp4r3b, Ppp6r1, Pradc1, Prdm4, Mbp, Prickle2, Prkab2, Prkcsh, Prmt3, Prpf38b, Prr14, Prr14l, Cap1, Psat1,
Psma5, Psmc2, Psmd2, Psmd3, Psmd4, Psmd5, Psmd7, Psmd8, Psmd9, Psme3ip1, Ptbp1, Ptcd2, Ptch1, Ptgr2, Ptma, Ptn, Ptpn11, Ptprs, Pttg1ip, Puf60, Pwwp2a, Pycr2, Qtgal, Rab2b, Rab33b,
Rab3a, Rab3gap2, Rab40c, Rab4b, Rab5a, Rab5b, Rab5c, Rab6a, Rabif, Rad21, Rad23a, Rad52, Ralgps1, Ran, Ranbp10, Rap1gap, Rap2a, Rap2b, Rapgef3, Rapgef6, Rbbp4, Rbbp9, Rbfox2, Rbm14, Rbm25,
Rbm39, Rbm42, Rbm5, Rbm6, Rbpj, Rc3h2, Rcan1, Rdh13, Rer1, Retreg3, Rfesd, Rfx1, Rfxank, Rgs14, Rgs2, Rhbdl1, Rhebl1, Rhoj, Rhoq, Ric8a, Rilp, Riok3, Rmc1, Rmnd5a, Rnaseh2a,
Rnf121, Rnf122, Rnf123, Rnf167, Rnf19b, Rnf2, Rnf214, Rnf220, Rnf25, Rnf4, Rnf44, Rnps1, Rpe, Rpf1, Rpia, Rpl18, Rpl30, Rpl34, Rplp0, Rplp1, Rpn1, Rpn2, Rprd1b, Rprd2, Rps11,
Rps16, Rps19, Rps6ka2, Rps7, Rpsa, Rptor, Rpusd4, Rrad, Rrn3, Rrs1, Rsbn1, Rsph1, Rsph6a, Rsrp1, Rsu1, Rtca, Rtkn, Rtn4, Rusc2, Ruvbl1, Rwdd1, S100a16, Samtor, Sapcd1, Sapcd2,
Sart3, Sat1, Saysd1, Sbf1, Scaf4, Scai, Scamp5, Scarb2, Scfd1, Schip1, Scoc, Scpep1, Sdccag8, Sde2, Sdf2l1, Sdhb, Sec13, Sec16a, Sec23b, Sec23ip, Sec31a, Sec61a1, Sec63, Sel1l, Selenom,
Sema6d, Senp1, Septin9, Serbp1, Serinc1, Serp1, Sertad1, Sertad3, Sesn1, Sesn3, Setd4, Setdb1, Setmar, Wbp4, Sf3a3, Sf3b6, Sft2d1, Sft2d3, Sgip1, Sgk1, Sgta, Shc1, Shisa4, Shoc2, Shprh,
Siah2, Sigmar1, Sil1, Sirt2, Skap2, Slbp, Slc15a4, Slc19a2, Slc1a4, Slc25a11, Slc25a17, Slc25a18, Slc25a19, Slc25a25, Slc25a30, Slc25a34, Slc25a38, Slc25a42, Slc2a6, Slc2a8, Slc35f5, Slc35h1, Slc38a2, Slc39a9, Slc43a2,
Slc4a2, Slc5a11, Lat2, Slc9a9, Slc9d1, Slx4ip, Smad1, Smarcc1, Smarcd2, Smc1a, Smdt1, Smim1, Smim13, Smim14, Smim5, Smim7, Smim8, Smpd3, Smtn, Snapc3, Snd1, Snupn, Snx14, Snx16, Snx27,
Snx3, Snx30, Snx33, Socs5, Socs7, Sos1, Sox2, Sp1, Spag9, Sparc, Spc25, Spcs2, Spcs3, Spg11, Spg7, Spindoc, Spred1, Spryd4, Spsb3, Sqstm1, Srcin1, Srd5a3, Add1, Srrt, Srsf1,
Srsf3, Srsf7, Srxn1, Ssbp1, Ssna1, Ssr3, St8sia5, Stat2, Stat3, Stau1, Stip1, Stk25, Stk32c, Stox2, Strada, Strip1, Stub1, Stx16, Stx6, Stxbp3, Stxbp4, Sub1, Suco, Sumf1, Surf2,
Surf6, Suv39h1, Svip, Syf2, Syncrip, Synj1, Syt3, Tacc3, Taco1, Tada1, Taf1d, Tafazzin, Taldo1, Tango2, Taok1, Tardbp, Tasor2, Tbc1d13, Tbc1d14, Tbc1d15, Tbc1d5, Tbccd1, Tbcd, Tbce, Tbp,
Tcea1, Tcerg1, Tcof1, Tcp1, Tcta, Tdrkh, Tead1, Tecr, Tedc2, Tex30, Tgfb3, Tgfbrap1, Thap12, Thap7, Them6, Thop1, Thrap3, Thumpd3, Tia1, Tial1, Timm13, Timm44, Tiparp, Tirap, Tln1,
Tma7, Tmbim6, Tmed10, Tmed4, Tmed9, Tmem101, Tmem11, Tmem115, Tmem120b, Tmem125, Tmem126a, Tmem150a, Tmem17, Tmem184c, Tmem19, Tmem191, Tmem192, Tmem203, Tmem205, Tmem209, Tmem25, Tmem256, Tmem270, Tmem278, Tmem33,
Tmem39b, Tmem59, Tmem87b, Tmem91, Tmem98, Tmod4, Tmx4, Tnfaip6, Tnip2, Tom1l2, Tomm34, Tomm40, Tomm40l, Tomm7, Tonsl, Top3b, Topors, Tor1aip1, Tor1aip2, Tpi1, Tpm3, Tprn, Traf2, Traf3, Trafd1,
Trak2, Trappc12, Trappc2l, Trappc8, Trim2, Trim26, Trim8, Trmt112, Trmt2a, Trrap, Tsc1, Tsc22d4, Tspyl1, Tspyl4, Ttc34, Ttll12, Ttll5, Ttll7, Ttpal, Tuba1b, Tubb3, Tubb4a, Tubb4b, Tubg1, Tubgcp5,
Tusc2, Tvp23b, Txlna, Txlng, Txn2, Txndc11, Txndc16, Tyw3, U2surp, Ubald2, Ubap2, Ubash3b, Ube2d1, Ube2d3, Ube2g1, Ube2g2, Ube2n, Ube2s, Ube2v1, Ube3c, Ubfd1, Ublcp1, Ubn2, Ubp1, Ubr4,
Ubtf, Ufsp1, Uggt1, Umad1, Uqcrfs1, Urb1, Urod, Usf1, Uso1, Usp1, Usp19, Usp21, Usp28, Usp3, Usp34, Usp36, Usp8, Utp14a, Utp18, Utp20, Vhl, Vps11, Vps18, Vps26c, Vps33a,
Vps51, Vps8, Vwa1, Wapl, Wasl, Wbp1l, Wdr19, Wdr27, Wdr37, Wdr43, Wdr47, Wdr59, Wdr73, Wdr75, Wdr77, Wdtc1, Wfs1, Wipi1, Wrap73, Wwox, Wwp1, Xab2, Xbp1, Xkr4, Xpa,
Xpnpep1, Xpr1, Xrn2, Ybx1, Yif1a, Yipf2, Ykt6, Yme1l1, Yod1, Ypel3, Ypel5, Ywhaz, Zbed4, Zbtb12, Zbtb22, Zbtb24, Zbtb40, Zbtb6, Zbtb7a, Zbtb7b, Zbtb9, Zc3h18, Zc3h3, Zc3h4, Zc3h6,
Zcchc17, Zcchc2, Zdhhc14, Zdhhc8, Zer1, Zfand3, Zfc3h1, Zfp28, Zfp64, Zfpm1, Zhx1, Zkscan5, Zmym6, Zmynd12, Znhit6, Znrd2, Zscan2, Zxdc, Zzef1
